Disease: Martsolf syndrome 1
Species: Danio rerio
Database: Alliance of Genome Resources disease annotations
Description: A syndrome characterized by intellectual deficit, congenital cataract, and hypogonadotropic hypogonadism that has material basis in homozygous or compound heterozygous mutation in RAB3GAP2 on chromosome 1q41.
Identifier: DOID:0111586
Synonyms: MARTS1
Parent terms: is a Martsolf Syndrome
Evidence codes: IEA electronic annotation

Associated genes (1):
- rab3gap2 (RAB3 GTPase activating protein subunit 2 (non-catalytic)): implicated via orthology, IEA based on RAB3GAP2 (Hsa)
